# regulation of synaptonemal complex assembly

Organism: Arabidopsis thaliana
Source: Gene Ontology annotations
Aspect: biological process
Evidence codes: IEA electronic annotation; IMP mutant phenotype

Any process that modulates the frequency, rate or extent of synaptonemal complex assembly. Synaptonemal complex assembly is the cell cycle process in which the synaptonemal complex, a structure that holds paired chromosomes together during prophase I of meiosis and that promotes genetic recombination, is formed.

Genes annotated directly (2):
- AtSPO22 (Tetratricopeptide repeat (TPR)-like superfamily protein): involved in, IEA
- ASY3 (asynaptic protein): involved in, IMP PMID:22319460

Identifier: GO:0090173
Parent terms: is a regulation of cell cycle process; is a regulation of chromosome organization; is a regulation of cellular component biogenesis; is a regulation of reproductive process
Regulates: regulates synaptonemal complex assembly
